purine nucleotide binding
Homo sapiens, Harmonizome dataset GO Molecular Function Annotations 2015

Interacting selectively and non-covalently with purine nucleotides, any compound consisting of a purine nucleoside esterified with (ortho)phosphate. (Gene Ontology, GO_0017076)

Link: http://amigo.geneontology.org/amigo/term/GO:0017076
Set type: molecular function

Genes (1793):
AACS, AAK1, AARS1, AARS2, AASDH, ABCA1, ABCA10, ABCA12, ABCA13, ABCA2, ABCA3, ABCA4, ABCA5, ABCA6, ABCA7, ABCA8, ABCA9, ABCB1, ABCB10, ABCB11, ABCB4, ABCB5, ABCB6, ABCB7, ABCB8,
ABCB9, ABCC1, ABCC10, ABCC11, ABCC12, ABCC2, ABCC3, ABCC4, ABCC5, ABCC6, ABCC8, ABCC9, ABCD1, ABCD2, ABCD3, ABCD4, ABCE1, ABCF1, ABCF2, ABCF3, ABCG1, ABCG2, ABCG4, ABCG5, ABCG8,
ABL1, ABL2, ACACA, ACACB, ACLY, ACOT12, ACSBG1, ACSBG2, ACSF2, ACSF3, ACSL1, ACSL3, ACSL4, ACSL5, ACSL6, ACSM1, ACSM2A, ACSM2B, ACSM3, ACSM4, ACSM5, ACSM6, ACSS1, ACSS2, ACSS3,
ACTA1, ACTA2, ACTB, ACTBL2, ACTC1, ACTG1, ACTG2, ACTR1A, ACTR1B, ACTR2, ACTR3, ACTR3B, ACTR3C, ACTR8, ACVR1, ACVR1B, ACVR1C, ACVR2A, ACVR2B, ACVRL1, ADCK1, ADCK2, ADCY1, ADCY10, ADCY2,
ADCY3, ADCY4, ADCY5, ADCY6, ADCY7, ADCY8, ADCY9, ADK, ADSS1, ADSS2, AFG1L, AFG2A, AFG2B, AFG3L2, AGAP1, AGAP2, AGAP3, AGK, AHCY, AK1, AK2, AK3, AK5, AK6, AK7,
AK8, AK9, AKT1, AKT2, AKT3, ALDH18A1, ALK, ALPK1, ALPK2, ALPK3, AMHR2, ANKK1, ANXA6, APAF1, APRT, ARAF, ARF1, ARF3, ARF4, ARF5, ARF6, ARFIP2, ARFRP1, ARHGAP35, ARHGAP5,
ARHGEF5, ARL1, ARL10, ARL11, ARL13A, ARL13B, ARL14, ARL15, ARL16, ARL2, ARL3, ARL4A, ARL4C, ARL4D, ARL5A, ARL5B, ARL5C, ARL6, ARL8A, ARL8B, ARL9, ASCC3, ASNS, ASS1, ATAD1,
ATAD2, ATAD2B, ATAD3A, ATAD3B, ATAD3C, ATAD5, ATL1, ATL2, ATL3, ATM, ATP10A, ATP10B, ATP10D, ATP11A, ATP11B, ATP11C, ATP12A, ATP13A1, ATP13A2, ATP13A3, ATP13A4, ATP13A5, ATP1A1, ATP1A2, ATP1A3,
ATP1A4, ATP2A1, ATP2A2, ATP2A3, ATP2B1, ATP2B2, ATP2B3, ATP2B4, ATP2C1, ATP2C2, ATP4A, ATP5F1A, ATP5F1B, ATP5F1D, ATP6AP1, ATP6V1A, ATP6V1B1, ATP6V1B2, ATP7A, ATP7B, ATP8A1, ATP8A2, ATP8B1, ATP8B2, ATP8B3,
ATP8B4, ATP9A, ATP9B, ATR, ATRX, AURKA, AURKB, AURKC, AXL, BAZ1B, BBS10, BBS12, BCKDK, BCR, BCS1L, BLK, BLM, BMP2K, BMPR1A, BMPR1B, BMPR2, BMS1, BMX, BRAF, BRIP1,
BRSK1, BRSK2, BTAF1, BTK, BUB1, BUB1B, CACNA1B, CAD, CAMK1, CAMK1D, CAMK1G, CAMK2A, CAMK2B, CAMK2D, CAMK2G, CAMK4, CAMKK1, CAMKK2, CAMKV, CARNS1, CARS1, CARS2, CASK, CCT2, CCT3,
CCT4, CCT5, CCT6A, CCT6B, CCT7, CCT8, CCT8L2, CDC34, CDC42, CDC42BPA, CDC42BPB, CDC42BPG, CDC6, CDC7, CDK1, CDK10, CDK11A, CDK11B, CDK12, CDK13, CDK14, CDK15, CDK16, CDK17, CDK18,
CDK19, CDK2, CDK20, CDK3, CDK4, CDK5, CDK6, CDK7, CDK8, CDK9, CDKL1, CDKL2, CDKL3, CDKL4, CDKL5, CENPE, CERK, CFTR, CGAS, CHD1, CHD1L, CHD2, CHD3, CHD4, CHD5,
CHD6, CHD7, CHD8, CHD9, CHEK1, CHEK2, CHKA, CHKB, CHST12, CHST15, CHTF18, CHUK, CIITA, CILK1, CIT, CKB, CKM, CKMT2, CLCN3, CLCN4, CLCN5, CLCN6, CLCN7, CLK1, CLK2,
CLK3, CLK4, CLP1, CLPB, CLPX, CMPK1, CMPK2, CNBD2, CNGA1, CNGA2, CNGA3, CNGA4, CNGB1, CNGB3, COASY, COQ8A, CPLANE2, CPS1, CSF1R, CSK, CSNK1A1, CSNK1A1L, CSNK1D, CSNK1G1, CSNK1G2,
CSNK1G3, CSNK2A1, CSNK2A2, CSNK2A3, CTPS1, CTPS2, CUL9, CYB5R3, DALRD3, DAPK1, DAPK2, DAPK3, DARS1, DARS2, DCAF1, DCAKD, DCK, DCLK1, DCLK2, DCLK3, DDR1, DDR2, DDX1, DDX10, DDX11,
DDX17, DDX18, DDX19A, DDX19B, DDX20, DDX21, DDX23, DDX24, DDX25, DDX27, DDX28, DDX31, DDX39A, DDX39B, DDX3X, DDX3Y, DDX4, DDX41, DDX42, DDX43, DDX46, DDX47, DDX49, DDX5, DDX50,
DDX51, DDX52, DDX53, DDX54, DDX55, DDX56, DDX59, DDX6, DDX60, DDX60L, DGKA, DGKB, DGKD, DGKE, DGKG, DGKH, DGKI, DGKK, DGKQ, DGKZ, DGUOK, DHX15, DHX16, DHX29, DHX30,
DHX32, DHX33, DHX34, DHX35, DHX36, DHX37, DHX38, DHX40, DHX57, DHX58, DHX8, DHX9, DICER1, DIRAS1, DIRAS2, DIRAS3, DMC1, DMPK, DNA2, DNAH1, DNAH10, DNAH11, DNAH12, DNAH14, DNAH2,
DNAH3, DNAH5, DNAH6, DNAH7, DNAH8, DNAH9, DNAJA1, DNAJA2, DNAJA3, DNAJA4, DNAJC27, DNM1, DNM1L, DNM2, DNM3, DPH6, DQX1, DRC11, DRG1, DRG2, DSTYK, DTYMK, DYNC1H1, DYNC1LI1, DYNC1LI2,
DYNC2H1, DYRK1A, DYRK1B, DYRK2, DYRK3, DYRK4, EARS2, EEF1A1, EEF1A2, EEF2, EEFSEC, EFL1, EFTUD2, EGFR, EHD1, EHD2, EHD3, EHD4, EIF2AK1, EIF2AK2, EIF2AK3, EIF2AK4, EIF2B1, EIF2B2, EIF2S3,
EIF4A1, EIF4A2, EIF4A3, EIF5, EIF5B, ENPP1, ENTPD1, ENTPD2, ENTPD3, ENTPD8, EP400, EPB42, EPHA1, EPHA10, EPHA2, EPHA3, EPHA4, EPHA5, EPHA6, EPHA7, EPHA8, EPHB1, EPHB2, EPHB3, EPHB4,
EPHB6, EPRS1, ERAL1, ERAS, ERBB2, ERBB3, ERBB4, ERCC2, ERCC3, ERCC6, ERCC6L, ERCC6L2, ERN1, ERN2, ETNK1, ETNK2, FAM114A2, FAM20B, FANCM, FARS2, FARSA, FARSB, FASTK, FBH1, FBP1,
FCSK, FDXACB1, FER, FES, FGFR1, FGFR2, FGFR3, FGFR4, FGR, FICD, FIGN, FIGNL1, FIGNL2, FKBP4, FLAD1, FLT1, FLT3, FLT4, FPGS, FPGT, FRK, FYN, G3BP1, GAK, GAL3ST3,
GAL3ST4, GALK1, GALK2, GARS1, GART, GATB, GATC, GBP1, GBP2, GBP3, GBP4, GBP5, GBP6, GBP7, GCH1, GCK, GCLC, GEM, GET3, GFM1, GFM2, GIMAP1, GIMAP2, GIMAP4, GIMAP5,
GIMAP6, GIMAP7, GIMAP8, GIMD1, GK, GK2, GK5, GLUD1, GLUD2, GLUL, GLYCTK, GMPPB, GMPS, GNA11, GNA12, GNA13, GNA14, GNA15, GNAI1, GNAI2, GNAI3, GNAL, GNAO1, GNAQ, GNAS,
GNAT1, GNAT2, GNAT3, GNAZ, GNE, GNL1, GNL2, GNL3, GNL3L, GPHN, GPN1, GPN2, GPN3, GRK1, GRK2, GRK3, GRK4, GRK5, GRK6, GRK7, GRPEL1, GRPEL2, GSK3A, GSK3B, GSPT1,
GSPT2, GSS, GTF2F2, GTPBP1, GTPBP10, GTPBP2, GTPBP3, GTPBP4, GTPBP6, GTPBP8, GUCY1A1, GUCY1A2, GUCY1B1, GUCY2C, GUCY2D, GUCY2F, GUF1, GUK1, H1-7, HARS1, HARS2, HASPIN, HBS1L, HCK, HCN1,
HCN2, HCN3, HCN4, HELB, HELLS, HELQ, HELZ2, HFM1, HHAT, HIPK1, HIPK2, HIPK3, HIPK4, HK1, HK2, HK3, HKDC1, HLCS, HLTF, HNRNPU, HRAS, HS3ST5, HSP90AA1, HSP90AB1, HSP90B1,
HSPA12A, HSPA12B, HSPA13, HSPA14, HSPA1L, HSPA2, HSPA4, HSPA4L, HSPA5, HSPA6, HSPA8, HSPA9, HSPD1, HSPE1, HSPE1-MOB4, HSPH1, HUNK, HYOU1, IARS1, IARS2, IDE, IDH3G, IDNK, IFIH1, IFT22,
IFT27, IGF1R, IGHMBP2, IKBKB, IKBKE, ILF2, ILK, INO80, INSR, INSRR, IP6K1, IP6K2, IP6K3, IPMK, IPPK, IRAK1, IRAK2, IRAK3, IRAK4, IRGC, IRGM, IRGQ, ITK, ITM2B, ITM2C,
ITPK1, ITPKA, ITPKB, ITPKC, JAK1, JAK2, JAK3, KALRN, KARS1, KATNA1, KATNAL1, KATNAL2, KCNJ1, KCNJ10, KCNJ11, KCNJ8, KCNT2, KDR, KHK, KIAA0232, KIF11, KIF12, KIF13A, KIF13B, KIF14,
KIF15, KIF16B, KIF17, KIF18A, KIF18B, KIF19, KIF1A, KIF1B, KIF1C, KIF20A, KIF20B, KIF21A, KIF21B, KIF22, KIF23, KIF24, KIF25, KIF26A, KIF26B, KIF27, KIF2A, KIF2B, KIF2C, KIF3A, KIF3B,
KIF3C, KIF4A, KIF4B, KIF5A, KIF5B, KIF5C, KIF6, KIF7, KIF9, KIFC1, KIFC2, KIFC3, KIT, KRAS, KSR1, KSR2, KTI12, LANCL2, LARS1, LARS2, LATS1, LATS2, LCK, LIG1, LIG3,
LIG4, LIMK1, LIMK2, LMTK1, LMTK2, LMTK3, LONP1, LONP2, LRGUK, LRRK1, LRRK2, LSG1, LTK, LYN, MAGI1, MAGI3, MAK, MAP2K1, MAP2K2, MAP2K3, MAP2K4, MAP2K5, MAP2K6, MAP2K7, MAP3K1,
MAP3K10, MAP3K11, MAP3K12, MAP3K13, MAP3K14, MAP3K15, MAP3K19, MAP3K2, MAP3K20, MAP3K21, MAP3K3, MAP3K4, MAP3K5, MAP3K6, MAP3K7, MAP3K8, MAP3K9, MAP4K1, MAP4K2, MAP4K3, MAP4K4, MAP4K5, MAPK1, MAPK10, MAPK11,
MAPK12, MAPK13, MAPK14, MAPK15, MAPK3, MAPK4, MAPK6, MAPK7, MAPK8, MAPK9, MAPKAPK2, MAPKAPK3, MAPKAPK5, MARK1, MARK2, MARK3, MARK4, MARS1, MARS2, MAST1, MAST2, MAST3, MAST4, MASTL, MAT1A,
MAT2A, MATK, MCCC1, MCCC2, MCM2, MCM3, MCM4, MCM5, MCM6, MCM7, MCM8, MCM9, MCMDC2, MDN1, ME1, MELK, MERTK, MET, MFN1, MFN2, MIEF1, MINK1, MKI67, MKKS, MKNK1,
MKNK2, MLH1, MLH3, MLKL, MMAA, MMAB, MOCS1, MOCS3, MOK, MOS, MOV10, MOV10L1, MRAS, MSH2, MSH3, MSH4, MSH5, MSH6, MST1R, MTG1, MTG2, MTHFD1, MTHFD1L, MTIF2, MTOR,
MTPAP, MTREX, MUSK, MVD, MVK, MX1, MX2, MYH1, MYH10, MYH11, MYH13, MYH14, MYH15, MYH2, MYH3, MYH4, MYH6, MYH7, MYH7B, MYH8, MYH9, MYLK, MYLK2, MYLK3, MYLK4,
MYO10, MYO15A, MYO16, MYO18A, MYO18B, MYO19, MYO1A, MYO1B, MYO1C, MYO1D, MYO1E, MYO1F, MYO1G, MYO3A, MYO3B, MYO5A, MYO5B, MYO5C, MYO6, MYO7A, MYO7B, MYO9A, MYO9B, N4BP2, NADK,
NADK2, NADSYN1, NAGK, NAIP, NARS1, NARS2, NAT10, NAV2, NAXD, NDUFA10, NDUFA13, NEK1, NEK10, NEK11, NEK2, NEK3, NEK4, NEK5, NEK6, NEK7, NEK8, NEK9, NIF3L1, NIM1K, NIN,
NKIRAS1, NKIRAS2, NLK, NLRC3, NLRC4, NLRC5, NLRP1, NLRP10, NLRP11, NLRP12, NLRP13, NLRP14, NLRP2, NLRP3, NLRP4, NLRP5, NLRP6, NLRP7, NLRP8, NLRP9, NLRX1, NME1, NME3, NME4, NME5,
NME6, NME7, NME8, NME9, NMNAT1, NMNAT2, NMNAT3, NMRK1, NMRK2, NMUR2, NOA1, NOD1, NOD2, NOL9, NOLC1, NPR1, NPR2, NPTN, NRAS, NRBP1, NRBP2, NRK, NSF, NTPCR, NTRK1,
NTRK2, NTRK3, NUAK1, NUAK2, NUBP1, NUBP2, NUBPL, NUDT16, NUDT2, NUGGC, NVL, NWD1, OAS1, OAS2, OAS3, OASL, OBSCN, OLA1, OPA1, OPLAH, ORC1, ORC4, ORC5, OXSR1, P2RX1,
P2RX2, P2RX3, P2RX4, P2RX5, P2RX6, P2RX7, P2RY1, P2RY4, PAICS, PAK1, PAK2, PAK3, PAK4, PAK5, PAK6, PALM3, PAN3, PANK1, PANK2, PANK3, PANK4, PAPOLA, PAPOLB, PAPOLG, PAPSS1,
PAPSS2, PARS2, PASK, PBK, PC, PCCA, PCCB, PCK1, PCK2, PDE10A, PDE11A, PDE1A, PDE2A, PDE3A, PDE4A, PDE4B, PDE4D, PDE5A, PDE6C, PDE6G, PDE6H, PDGFRA, PDGFRB, PDIK1L, PDK1,
PDK2, PDK3, PDK4, PDPK1, PDS5B, PDXK, PEAK1, PEBP1, PEX1, PEX6, PFAS, PFKFB1, PFKFB2, PFKFB3, PFKFB4, PFKL, PFKM, PFKP, PFN1, PFN2, PGK1, PGK2, PGS1, PHKG1, PHKG2,
PI4K2A, PI4K2B, PI4KA, PI4KB, PIF1, PIK3C2A, PIK3C2B, PIK3C2G, PIK3C3, PIK3CA, PIK3CB, PIK3CD, PIK3CG, PIK3R4, PIKFYVE, PIM1, PIM2, PIM3, PINK1, PIP4K2A, PIP4K2B, PIP4K2C, PIP5K1A, PIP5K1B, PIP5K1C,
PIP5KL1, PKDCC, PKLR, PKM, PKMYT1, PKN1, PKN2, PKN3, PLK1, PLK2, PLK3, PLK4, PLK5, PMS1, PMS2, PMVK, PNCK, PNKP, PNPLA8, POLQ, POMK, POPDC1, POPDC2, PPIP5K1, PPIP5K2,
PRAG1, PRKAA1, PRKAA2, PRKACA, PRKACB, PRKACG, PRKAG1, PRKAG2, PRKAG3, PRKAR1A, PRKAR1B, PRKAR2A, PRKAR2B, PRKCA, PRKCB, PRKCD, PRKCE, PRKCG, PRKCH, PRKCI, PRKCQ, PRKCZ, PRKD1, PRKD2, PRKD3,
PRKDC, PRKG1, PRKG2, PRKX, PRP4K, PRPS1, PRPS1L1, PRPS2, PSKH1, PSKH2, PSMC1, PSMC2, PSMC3, PSMC4, PSMC5, PSMC6, PSTK, PTK2, PTK2B, PTK6, PTK7, PTPA, PXK, PYGL, QARS,
QRSL1, RAB10, RAB11A, RAB11B, RAB12, RAB13, RAB14, RAB15, RAB17, RAB18, RAB19, RAB1A, RAB1B, RAB20, RAB21, RAB22A, RAB23, RAB24, RAB25, RAB26, RAB27A, RAB27B, RAB28, RAB29, RAB2A,
RAB2B, RAB30, RAB31, RAB32, RAB33A, RAB33B, RAB34, RAB35, RAB36, RAB37, RAB38, RAB39A, RAB39B, RAB3A, RAB3B, RAB3C, RAB3D, RAB40A, RAB40AL, RAB40B, RAB40C, RAB41, RAB42, RAB43, RAB4A,
RAB4B, RAB5A, RAB5B, RAB5C, RAB6A, RAB6B, RAB6C, RAB7A, RAB7B, RAB8A, RAB8B, RAB9A, RAB9B, RABL2A, RABL2B, RABL3, RABL6, RAC1, RAC2, RAC3, RAD17, RAD50, RAD51, RAD51B, RAD51C,
RAD51D, RAD54B, RAD54L, RAD54L2, RAF1, RALA, RALB, RAN, RANBP17, RAP1A, RAP1B, RAP2A, RAP2B, RAP2C, RAPGEF2, RAPGEF3, RAPGEF4, RARS1, RARS2, RASD1, RASD2, RASEF, RASL10A, RASL10B, RASL11A,
RASL11B, RASL12, RBKS, RECQL, RECQL4, RECQL5, REM1, REM2, RENBP, RERG, RERGL, RET, RFC1, RFC2, RFC4, RFC5, RFK, RHEB, RHEBL1, RHOA, RHOB, RHOBTB1, RHOBTB2, RHOBTB3, RHOC,
RHOD, RHOF, RHOG, RHOH, RHOJ, RHOQ, RHOT1, RHOT2, RHOU, RHOV, RIGI, RIMKLA, RIMKLB, RIOK1, RIOK2, RIOK3, RIPK1, RIPK2, RIPK3, RIT1, RIT2, RNASEL, RND1, RND2, RND3,
RNF112, RNGTT, ROCK1, ROCK2, ROR1, ROR2, ROS1, RP2, RPS6KA1, RPS6KA2, RPS6KA3, RPS6KA4, RPS6KA5, RPS6KA6, RPS6KB1, RPS6KB2, RPS6KC1, RPS6KL1, RRAD, RRAGA, RRAGB, RRAGC, RRAGD, RRAS, RRAS2,
RRM1, RTCA, RTCB, RTEL1, RTKN, RUNX1, RUNX2, RUNX3, RUVBL1, RUVBL2, RYK, SAMHD1, SAR1A, SAR1B, SARS1, SARS2, SBK1, SBK2, SBK3, SCG5, SCN8A, SCYL1, SCYL2, SCYL3, SEPHS1,
SEPHS2, SEPTIN1, SEPTIN10, SEPTIN11, SEPTIN12, SEPTIN14, SEPTIN2, SEPTIN3, SEPTIN4, SEPTIN5, SEPTIN6, SEPTIN7, SEPTIN8, SEPTIN9, SETX, SGK1, SGK2, SHPK, SHPRH, SIK2, SIK3, SKIC2, SLC22A4, SLC22A5, SLC27A2,
SLC27A5, SLFN11, SLFN12, SLFN12L, SLFN13, SLFN14, SLFN5, SLFNL1, SLK, SMARCA1, SMARCA2, SMARCA4, SMARCA5, SMARCAD1, SMARCAL1, SMC1A, SMC1B, SMC2, SMC3, SMC4, SMC5, SMC6, SMCHD1, SMG1, SNRK,
SNRNP200, SPAG1, SPAST, SPEG, SPG7, SPHK1, SPHK2, SPO11, SRC, SRCAP, SRL, SRMS, SRP54, SRPK1, SRPK2, SRPK3, SRPRA, SRPRB, SRR, SRXN1, ST13, STARD9, STING1, STK10, STK11,
STK16, STK17A, STK17B, STK24, STK25, STK26, STK3, STK31, STK32A, STK32B, STK32C, STK33, STK35, STK36, STK38, STK38L, STK39, STK4, STK40, STKLD1, STRADA, STRADB, STYK1, SUCLA2, SUCLG1,
SUCLG2, SUPV3L1, SWAP70, SYK, SYN1, SYN2, SYN3, TAF1, TAOK1, TAOK2, TAOK3, TAP1, TAP2, TARS1, TARS2, TARS3, TBCK, TBK1, TCP1, TDRD12, TDRD9, TEC, TEK, TENT2, TEP1,
TESK1, TESK2, TEX14, TGFBR1, TGFBR2, TGM2, THG1L, THRAP3, TIE1, TIMM44, TK1, TK2, TKFC, TLK1, TLK2, TMEM250, TNIK, TNK1, TNK2, TOP2A, TOP2B, TOR1A, TOR1B, TOR2A, TOR3A,
TOR4A, TP53, TP53RK, TPK1, TPX2, TRANK1, TRAP1, TREX1, TRIB1, TRIB3, TRIM23, TRIO, TRIP13, TRIT1, TRMU, TRNT1, TRPM4, TRPM6, TRPM7, TRPV1, TRPV4, TSSK1B, TSSK2, TSSK3, TSSK4,
TSSK6, TTBK1, TTBK2, TTF2, TTK, TTL, TTN, TUBA1A, TUBA1B, TUBA1C, TUBA3E, TUBA4A, TUBAL3, TUBB, TUBB1, TUBB2A, TUBB2B, TUBB3, TUBB4A, TUBB4B, TUBB6, TUBB8, TUBD1, TUBE1, TUBG1,
TUBG2, TUFM, TUT1, TWF1, TWF2, TWNK, TXK, TYK2, TYRO3, UBA1, UBA2, UBA3, UBA5, UBA6, UBA7, UBE2A, UBE2B, UBE2C, UBE2D1, UBE2D2, UBE2D3, UBE2D4, UBE2E1, UBE2E2, UBE2E3,
UBE2F, UBE2G1, UBE2G2, UBE2H, UBE2I, UBE2J1, UBE2J2, UBE2K, UBE2L3, UBE2M, UBE2N, UBE2O, UBE2Q1, UBE2Q2, UBE2QL1, UBE2R2, UBE2S, UBE2T, UBE2U, UBE2W, UBE2Z, UCK1, UCK2, UCKL1, UHMK1,
ULK1, ULK2, ULK3, ULK4, UPF1, URGCP, VARS1, VARS2, VCP, VPS4A, VPS4B, VRK1, VRK2, VRK3, VWA8, WARS1, WARS2, WEE1, WEE2, WHR1, WNK1, WNK2, WNK3, WNK4, WRN,
WRNIP1, XRCC2, XRCC3, XRCC5, XRCC6, XYLB, YARS1, YARS2, YES1, YME1L1, YTHDC2, ZAP70, ZNG1A, ZNG1B, ZNG1C, ZNG1E, ZNG1F, ZRANB3
